Organism: Caenorhabditis elegans
Source: Gene Ontology annotations
Aspect: biological process
Evidence codes: IBA biological aspect of ancestor; IEA electronic annotation; IEP expression pattern; IMP mutant phenotype

Genes annotated directly (9):
- fli-1 (Protein flightless-1 homolog): involved in, IBA
- myo-5 (MYOsin heavy chain structural genes): involved in, IEA
- pat-4 (Integrin-linked protein kinase homolog pat-4): involved in, IMP PMID:12015115
- tmd-2 (Tropomodulin): involved in, IBA
- unc-15 (Paramyosin): involved in, IEA
- unc-52 (Basement membrane proteoglycan;Basement membrane-specific heparan sulfate proteoglycan core protein;Ig-like domain-containing protein): involved in, IEP PMID:8393416
- unc-54 (Myosin-4): involved in, IEA
- unc-94 (Tropomodulin): involved in, IBA
- unc-98 (Zinc finger protein unc-98): involved in, IMP PMID:12808046; IMP PMID:7348600

Further genes annotated to more specific terms (35):
- aipl-1 (Anaphase-promoting complex subunit 4-like WD40 domain-containing protein)
- cul-3 (Cullin family profile domain-containing protein;Cullin neddylation domain-containing protein;Cullin-3)
- dyb-1 (Dystrobrevin-1)
- dyc-1 (Dystrophin-like protein 1)
- dys-1 (Dystrophin;Dystrophin-1)
- F53E2.2 (Actin-depolymerizing factor 1)
- hcp-2 (HoloCentric chromosome binding Protein)
- igdb-1 (Ig-like and fibronectin type-III domain-containing protein 1)
- igdb-2 (Ig-like and fibronectin type-III domain-containing protein 2)
- mei-1 (Meiotic spindle formation protein mei-1)
- mel-26 (Protein maternal effect lethal 26;Protein roadkill)
- mup-2 (Troponin T)
- myo-1 (Myosin-1)
- myo-2 (Myosin-2)
- myo-3 (Myosin-3)
- myo-6 (Myosin motor domain-containing protein;Myosin_tail_1 domain-containing protein)
- nmy-3 (Myosin motor domain-containing protein)
- pat-10 (EF-hand domain-containing protein)
- pfn-2 (Profilin-2)
- pfn-3 (Profilin-3)
- rho-1 (Ras-like GTP-binding protein rhoA)
- sgn-1 (Sarcoglycan complex subunit protein)
- slo-1 (BK channel;Calcium-activated potassium channel slo-1)
- sorb-1 (SH3 domain-containing protein;Sorbin and SH3 domain-containing protein 1 homolog)
- stn-1 (Syntrophin-1)
- tnt-2 (Troponin T)
- tnt-3 (TropoNin T;Troponin T)
- tnt-4 (Troponin T, skeletal muscle)
- unc-22 (Twitchin;non-specific serine/threonine protein kinase)
- unc-27 (Troponin I 2)
- unc-45 (UNC-45/Cro1/She4 central domain-containing protein)
- unc-78 (Actin-interacting protein 1)
- unc-82 (Protein kinase domain-containing protein)
- unc-89
- unc-96 (CRE-UNC-96 protein)

GO term: myofibril assembly
Formation of myofibrils, the repeating units of striated muscle.
Identifier: GO:0030239
Parent terms: is a cellular component assembly involved in morphogenesis; is a actomyosin structure organization; is a supramolecular fiber organization; is a membraneless organelle assembly; part of striated muscle cell development
Child terms with annotated genes: skeletal myofibril assembly (7); sarcomere organization (28); striated muscle paramyosin thick filament assembly (1); striated muscle myosin thick filament assembly (9); muscle thin filament assembly (5)
